Organism: Homo sapiens
Source: DISEASES (Jensen lab), knowledge channel; confidence from 1 to 5

Genes annotated directly: confidence 5, MedlinePlus (8):
STXBP1, FOXG1, GABRB3, SCN8A, CHD2, DNM1, ALG13, SCN1A

Term: Lennox-Gastaut syndrome
A childhood electroclinical syndrome that is characterized by frequent seizures and intellectual disability that present in early childhood.
Identifier: DOID:0050561
Synonyms: childhood epileptic encephalopathy with diffuse slow spikes and waves; epileptic encephalopathy, Lennox-Gastaut type; Lennox-Gastaut syndromes; Lennox syndrome; macrocephaly and epileptic encephalopathy
Parent terms: is a childhood electroclinical syndrome
